Organism: Homo sapiens
Source: ChEA3 tissue library, retina
Content: genes co-expressed with the factor in samples of this tissue

Co-expressed genes (300):
ZNF347, ZNF442, ZNF562, TCEANC2, ZNF430, C15orf40, ZNF225, ZNF429, BLOC1S6, C8orf34, ZNF480, ZNF850, ZNF383, TMEM45A, ZNF200, ZNF19, ZNF490, ZNF780A, MIPOL1, ZNF493, ZNF101, MPV17L, KATNAL2, SPN, PRDM7,
AC008072.1, TPM3P9, NEDD4, TBC1D8B, ZDHHC15, ZNF788P, CA5A, ZNF506, RDH16, RP11-52B19.10, LINC00680, WHAMMP3, CYB5R5, ARHGAP28, ZNF774, DIPK2B, GABPB2, IYD, KPNA5, ZNF26, EFCAB12, FAM241A, FRK, AC007875.2, KCNV1,
GUCY1B2, CDH26, TTC34, ZKSCAN3, ASTN2, CCDC30, MTO1, ZNF333, GLB1L3, KIAA1328, MORN3, ATP9B, SLC27A5, MTND5P9, CYP4A11, IGSF6, RP11-814E24.1, TPRXL, SPINK9, ADGRF1, INO80C, MTND5P27, RP11-749H20.3, CRYBB2P1, PGBD4,
CHP2, PXMP4, ZNF546, GK5, HTRA4, FCGR2B, ALOX12P2, ZNF556, CTD-2311M21.2, CSN2, TAF8, ABCA9, PCDHA4, HTN1, C12orf60, CCDC125, HLA-DQA1, AKR1B15, MAS1, RCSD1, SACK1F, HYKK, MTND6P14, HOXB13, SLC35E3,
ARHGAP15, RP11-9J18.1, MTND5P35, SFTPB, TCAF2, GADL1, OR7E94P, HRG, LILRB4, FMO5, HLA-L, OR2A9P, MTND5P24, NBPF9, PATE2, NXNL2, PCSK5, ATXN3, SPATA6L, ZNF814, EFCAB3, AP002962.1, ACADSB, SFT2D2, RP11-536C10.3,
RP13-726E6.2, SKINT1L, EPPIN, IQCF3, MTND2P12, MUC17, CYP46A1, TLR10, KLRD1, TCF23, RP5-1063M23.3, CYP2B6, BORCS8, FCRL3, HTN3, CFAP107, ZSCAN30, FBXO15, MTND5P13, GYG2P1, C5AR2, PRND, CFLAR, ZNF765, ADAM32,
CNKSR3, OR4A14P, ZNF674, ANXA13, LHFPL5, ACSM2A, TG, TESPA1, WHAMMP2, RBMY2FP, KIR2DL3, MORC4, TRPM6, RP11-153I24.5, NME7, GABRP, RP11-247I13.6, HERC2P4, IGFN1, MTCO1P11, NOS2P3, LALBA, RP11-286N22.8, SULT1C5P, THUMPD1,
MOSPD2, NPAP1, SPATA2P1, CCDC200, KIR3DX1, SULT1B1, ADAMTS4, RP11-307A17.2, KIAA2012, FCRL5, USHBP1, ZNF585B, PATE4, CCDC169, SRD5A1, RPS6KA5, SEL1L2, OPRM1, SPATA31D5P, KLF8, NIBAN3, ZNF557, TMCO5A, RAD51D, IDO2,
RP11-249L12.1, ADGRF2P, HELB, NOS1, CASP10, ZNF829, KLKP1, GP2, C12orf76, SLFN12L, APOL4, CHIAP2, SIGLEC8, KLHL6, AL138479.3, RP11-846F4.6, FCAR, REDIC1, ABO, MZB1, ALG14, NANOG, PTGES3L, TNFRSF9, HHLA1,
INSL4, TEX9, MTND1P20, LILRA1, HNRNPA1P54, ZNF114, KYNU, CFAP251, SLC18A1, CYB5R4, RP11-128B16.5, ASB4, LCLAT1, ORC4, AC073065.3, TNIP3, OR9I3P, IGFL4, C13orf42, XAF1, CEACAM22P, TFPI, RP11-455G16.1, PACRGL, AC008132.13,
SSX2, OR7D2, DNAH6, WDPCP, NOX5, FBXO24, TMEM182, HNRNPCP9, FGD2, MCOLN2, ASB3, TMCO5B, FAM228B, RPAP2, GPR82, SZT2, CNR2, AL356289.1, OR52Z1, RP11-226E21.4, PNLIPRP1, FOXL2NB, SLC2A5, FSIP2, IL1RAP,
C1orf87, FGF13, KCNMB1, TMEM154, LRRC74B, HINFP, SNIP1, MTCO3P17, CCDC144A, MTRFR, MAB21L3, MYORG, AR, CTB-159G17.3, RP11-1037D22.1, SCIMP, CRACR2A, ANKRD26P1, MIA2, PAAF1, NFX1, C1QTNF9, OR4A18P, FAM181B, TMEM212

Transcription factor: ZNF426 (zinc finger protein 426)
